Gene set: PIROXICAM
Species: Homo sapiens
Database: Enrichr library DGIdb Drug Targets 2024
Set type: protein targets of a drug or compound
Resource: https://dgidb.org/

Genes (10):
- PTGS2 (prostaglandin-endoperoxide synthase 2)
- PLA2G2A (phospholipase A2 group IIA)
- CYP2C9 (cytochrome P450 family 2 subfamily C member 9)
- KDM4A (lysine demethylase 4A)
- CYP1A2 (cytochrome P450 family 1 subfamily A member 2)
- GGT1 (gamma-glutamyltransferase 1)
- BAZ2B (bromodomain adjacent to zinc finger domain 2B)
- CYP2C19 (cytochrome P450 family 2 subfamily C member 19)
- CYP3A4 (cytochrome P450 family 3 subfamily A member 4)
- PTGS1 (prostaglandin-endoperoxide synthase 1)
